Organism: Mus musculus
Source: miEAA, NPInter precursor

microRNAs (2):
mmu-mir-23b, mmu-mir-23a

microRNA set: NONMMUG020815
